mitochondrial tRNA wobble uridine modification
Aspergillus nidulans FGSC A4, Gene Ontology annotations

The process in which a uridine in position 34 of a mitochondrial tRNA is post-transcriptionally modified.

Identifier: GO:0070899
Parent terms: is a tRNA wobble uridine modification; is a mitochondrial tRNA modification
Aspect: biological process
Evidence codes: IBA biological aspect of ancestor; IEA electronic annotation

Genes annotated directly (1):
- ANIA_06577 (tRNA modification protein MTO1): involved in, IBA; IEA
